GO term: positive regulation of base-excision repair
Species: Bos taurus
Database: Gene Ontology annotations
Description: Any process that activates or increases the frequency, rate or extent of base-excision repair.
Identifier: GO:1905053
Synonyms: positive regulation of BER; up regulation of base-excision repair; up regulation of BER; up-regulation of base-excision repair; up-regulation of BER; upregulation of base-excision repair
Parent terms: is a positive regulation of DNA repair; is a regulation of base-excision repair
Regulates: positively regulates base-excision repair
Aspect: biological process
Evidence codes: IBA biological aspect of ancestor

Genes annotated directly (1):
- FAM168A (family with sequence similarity 168 member A): involved in, IBA
